microRNA set: mmu04660 T cell receptor signaling pathway
Species: Mus musculus
Database: miEAA, miRWalk Pathways mature

microRNAs (48):
- mmu-miR-19b-3p
- mmu-miR-17-5p
- mmu-miR-24-3p
- mmu-miR-20a-5p
- mmu-miR-133a-3p
- mmu-miR-146a-5p
- mmu-miR-297a-5p
- mmu-miR-223-3p
- mmu-mir-29a
- mmu-miR-136-5p
- mmu-miR-181a-5p
- mmu-miR-200b-3p
- mmu-miR-298-5p
- mmu-miR-351-5p
- mmu-miR-124-3p
- mmu-miR-9-5p
- mmu-miR-16-5p
- mmu-miR-141-3p
- mmu-miR-155-5p
- mmu-miR-466l-3p
- mmu-miR-758-3p
- mmu-let-7b-5p
- mmu-miR-301b-3p
- mmu-miR-126a-3p
- mmu-miR-122-5p
- mmu-miR-425-5p
- mmu-miR-125b-5p
- mmu-miR-140-5p
- mmu-miR-200c-3p
- mmu-miR-362-5p
- mmu-miR-7b-5p
- mmu-miR-15a-5p
- mmu-miR-324-3p
- mmu-miR-1a-3p
- mmu-miR-149-5p
- mmu-mir-137
- mmu-mir-483
- mmu-miR-26a-5p
- mmu-miR-709
- mmu-miR-133a-5p
- mmu-miR-34b-5p
- mmu-miR-340-5p
- mmu-miR-541-5p
- mmu-miR-30e-5p
- mmu-miR-106b-5p
- mmu-miR-190a-5p
- mmu-miR-101a-3p
- mmu-miR-451a
